Hrd1p ubiquitin ligase complex
Aspergillus nidulans FGSC A4, Gene Ontology annotations

A multiprotein complex that recognizes and ubiquitinates proteins with misfolded luminal and membrane domains during ER-associated protein degradation (ERAD). In S. cerevisiae, this complex contains the ubiquitin ligase Hrd1p. In mammals, this complex contains the ubiquitin ligase HRD1 (Synoviolin) or AMFR (gp78).

Identifier: GO:0000836
Parent terms: is a ER ubiquitin ligase complex
Child terms with annotated genes: Hrd1p ubiquitin ligase ERAD-L complex (2)
Aspect: cellular component
Evidence codes: IBA biological aspect of ancestor

Genes annotated directly (1):
- ANIA_07338 (ubiquitin-conjugating enzyme E2): part of, IBA

Further genes annotated to more specific terms (2):
ANIA_08258, npl4
